Gene list: Macrostomia
Species: Homo sapiens
Database: Enrichr library DisGeNET
Set type: genes associated with a disease
Resource: https://www.disgenet.org

Genes (103):
PIK3CA, SMARCA4, SMARCE1, PPM1D, GTF2I, INSR, FLCN, TBL2, SF3B4, ANKRD11, KLHL15, CLIP2, IRX5, GATAD2B, PACS1, ATIC, TCF4, HECW2, TMCO1, RPGRIP1L, OFD1, NTNG1, MKS1, SMARCB1, HNRNPH2,
CUL4B, CC2D2A, DDX11, BAZ1B, PIGY, UBE3B, TMEM67, PIGL, KCNH1, ZNF148, RNF113A, STXBP1, ZNF592, MTOR, RPS6KA3, SH3PXD2B, ADAMTSL2, LARP7, GPC3, DHCR7, TALDO1, AP4E1, FBN1, ARID1A, ZMYND11,
CD96, ABCC9, SRCAP, WDR73, PTDSS1, ROR2, NRXN1, UBE2A, GALNS, ACTB, GTF2IRD1, ADSL, NALCN, ATRX, GLB1, FOXG1, SOX11, SPECC1L, GNS, FRAS1, KCNJ8, SSR4, PTCH2, PIGN, SNIP1,
ARID1B, AP4S1, ARID2, TWIST2, MECP2, MED12, LIMK1, GPC4, NXN, RFC2, UBE3A, GABBR2, BRPF1, AGA, AP4B1, MAP2K1, SKIC3, SMARCA2, MBD5, MED13L, ELN, PGAP1, MGAT2, ACTG1, AP4M1,
CDKL5, SEC23A, TMEM70
